# chorion-containing eggshell formation (GO:0007304)

Organism: Drosophila melanogaster
Source: FlyEnrichr library GO Biological Process GeneRIF
Set type: genes linked to the term through PubMed papers that mention both

Genes (20):
tsl, NetA, dpp, Idgf4, mirr, eIF1A, ttk, Idgf1, Idgf2, wit, grk, jvl, shi, NetB, Pax, CycG, Idgf6, IKKepsilon, spn-B, spn-F
